Structure: dental mesenchyme
Species: Danio rerio
Database: Alliance of Genome Resources curated wild-type expression
Description: Mesenchyme enclosed by dental organ.
Identifier: ZFA:0005139
Parent terms: is a anatomical entity; is a head mesenchyme; part of dental organ
Aspect: zebrafish anatomy

Genes expressed here (8):
- ptch1 (patched 1): (Hatching:Long-pec, RNA in situ) PMID:21118524
- dlx3b (distal-less homeobox 3b): (Hatching:Long-pec, RNA in situ) PMID:16509892
- lhx8a (LIM homeobox 8a): (Hatching:Long-pec, RNA in situ) PMID:21118524
- dlx2b (distal-less homeobox 2b): (Larval:Protruding-mouth, RNA in situ) PMID:30867839; (Hatching:Long-pec, RNA in situ) PMID:21118524
- dlx5a (distal-less homeobox 5a): (Larval:Day 4, RNA in situ) PMID:16509892; (Larval:Protruding-mouth, RNA in situ) PMID:16509892
- eda (ectodysplasin A): (Hatching:Long-pec, RNA in situ) PMID:24821783
- ptch2 (patched 2): (Hatching:Long-pec, RNA in situ) PMID:21118524
- dlx2a (distal-less homeobox 2a): (Hatching:Long-pec, RNA in situ) PMID:16509892
